microRNA set: DAPK1-IT1
Species: Homo sapiens
Database: miEAA, NPInter precursor

microRNAs (2):
- hsa-mir-137
- hsa-mir-32
